Organism: Homo sapiens
Source: Orphanet rare diseases and associated genes

Associated genes (1):
- DNM2 (dynamin 2): disease-causing germline mutation(s), PMID:23092955

Disease: Fetal akinesia-cerebral and retinal hemorrhage syndrome
Fetal akinesia-cerebral and retinal hemorrhage syndrome is a rare, lethal, congenital myopathy syndrome characterized by decreased fetal movements and polyhydraminos in utero and the presence of akinesia, severe hypotonia with respiratory insufficiency, absent reflexes, joint contractures, skeletal abnormalities with thin ribs and bones, intracranial and retinal hemorrhages and decreased birth weight in the neonate.
Identifier: ORPHA:363409
Parent terms: is a Congenital myopathy
